Structure: embryonic midline of ventral nerve cord
Species: Drosophila melanogaster
Database: Alliance of Genome Resources curated wild-type expression
Description: Region that runs along the medial anterior-posterior axis (midline) of the developing embryonic ventral nerve cord primordium.
Identifier: FBbt:00111740
Parent terms: is a midline of ventral nerve cord; part of embryonic ventral nerve cord
Child terms with annotated genes: embryonic ventral midline neuroblast (37)

Genes expressed here (12):
- Tk (Tachykinin): (embryonic stage 16, in situ reporter) PMID:23063363
- Gsc (Goosecoid): (embryonic stage 15, in situ reporter) PMID:26053861; (embryonic stage 16, in situ reporter) PMID:26053861; 1 more
- Syt4 (Synaptotagmin 4): (embryonic stage 15, RNA in situ) PMID:19863267; (embryonic stage 16, RNA in situ) PMID:19863267; 3 more
- hbs (hibris): (embryonic stage 10, RNA in situ) PMID:11684662; (embryonic stage 10, immunohistochemistry) PMID:11684662
- pdm2 (POU domain protein 2): (embryonic stage 16, in situ reporter) PMID:23063363
- PIG-T (Phosphatidylinositol glycan anchor biosynthesis class T): (embryonic stage 13, in situ reporter) PMID:12324946; (embryonic stage 15, in situ reporter) PMID:12324946; 3 more
- Sox21b (Sox21b): (dorsal closure stage, in situ reporter) PMID:23063363; (embryonic stage 15, in situ reporter) PMID:23063363; 8 more
- sca (scabrous): (embryonic stage 11, in situ reporter) PMID:23063363; (embryonic stage 15, in situ reporter) PMID:23063363; 8 more
- zfh1 (Zn finger homeodomain 1): (embryonic stage 14, RNA in situ) PMID:19863267; (embryonic stage 12, RNA in situ) PMID:19863267; 1 more
- Ret (Ret oncogene): (embryonic stage 17, RNA in situ) PMID:26053861; (embryonic stage 15, RNA in situ) PMID:26053861; 3 more
- sim (single-minded): (embryonic stage, in situ reporter)
- gsb-n (gooseberry-neuro): (embryonic stage 16, in situ reporter) PMID:23063363

Further genes annotated to more specific terms (35):
- wor (worniu)
- esg (escargot)
- ab (abrupt)
- NetA (Netrin-A)
- cdi (center divider)
- timeout (timeout)
- ac (achaete)
- Men (Malic enzyme)
- nub (nubbin)
- ase (asense)
- Kr-h1 (Kruppel homolog 1)
- SoxN (SoxNeuro)
- pros (prospero)
- elav (embryonic lethal abnormal vision)
- CG7379 (uncharacterized protein)
- spdo (sanpodo)
- CG45075 (uncharacterized protein)
- cas (castor)
- en (engrailed)
- numb (numb)
- Tl (Toll)
- shep (alan shepard)
- HGTX (HGTX)
- l(1)sc (lethal of scute)
- CenB1A (Centaurin beta 1A)
- Kr (Kruppel)
- spir (spire)
- Ank2 (Ankyrin 2)
- vnd (ventral nervous system defective)
- Stam (Signal transducing adaptor molecule)
- nerfin-1 (nervous fingers 1)
- rst (roughest)
- lov (jim lovell)
- Hem (HEM-protein)
- sc (scute)
